ruffle organization (GO:0031529)
Rattus norvegicus, miEAA, GO Annotations indirect mature

microRNAs (6):
rno-miR-124-3p, rno-miR-29c-3p, rno-miR-338-3p, rno-miR-21-5p, rno-miR-293-5p, rno-miR-34a-3p
